Organism: Homo sapiens
Source: DSigDB
Evidence: ChEMBL activity

Targets (3):
- CYP2D6 (cytochrome P450 family 2 subfamily D member 6 (gene/pseudogene)): Potency 15848.9 nM
- EHMT2 (euchromatic histone lysine methyltransferase 2): Potency 50118.7 nM
- HSD17B10 (hydroxysteroid 17-beta dehydrogenase 10): Potency 31622.8 nM

Compound: Harmol
